SH3BP5L
Homo sapiens, miEAA, NPInter mature

microRNAs (14):
- hsa-miR-1205
- hsa-miR-1247-5p
- hsa-miR-17-3p
- hsa-miR-2110
- hsa-miR-29a-3p
- hsa-miR-29b-2-5p
- hsa-miR-29c-3p
- hsa-miR-30a-3p
- hsa-miR-30d-3p
- hsa-miR-30e-3p
- hsa-miR-3193
- hsa-miR-331-3p
- hsa-miR-4271
- hsa-miR-4302
